# translation release factor activity

Organism: Saccharomyces cerevisiae S288C
Source: Gene Ontology annotations
Aspect: molecular function
Evidence codes: IBA biological aspect of ancestor; IDA direct assay; IEA electronic annotation; IGI genetic interaction; IMP mutant phenotype; ISO sequence orthology

Involved in catalyzing the release of a nascent polypeptide chain from a ribosome.

Genes annotated directly (6):
- PTH4 (Pth4p): enables, IEA
- MRF1 (Mrf1p): enables, IDA PMID:10748224; IGI with 15S_RRNA PMID:1475194; IEA
- SUP45 (translation termination factor eRF1): enables, IDA PMID:20947765; IDA PMID:34413231; IEA
- RRF1 (Rrf1p): enables, ISO PMID:9746366
- SUP35 (translation termination factor GTPase eRF3): enables, IDA PMID:20947765; IEA; IBA
- RSO55 (Rso55p): enables, IEA

Complexes and other annotated entities (1):
- ERF1-ERF3 translation release factor complex: enables, IMP PMID:20947765

Identifier: GO:0003747
Parent terms: is a translation termination factor activity
Child terms with annotated genes: translation release factor activity, codon specific (1); translation release factor activity, codon nonspecific (1)
